Organism: Homo sapiens
Source: Enrichr library Virus-Host PPI P-HIPSTer 2020
Set type: human proteins that interact, or are predicted to interact, with a virus or viral protein
Resource: http://phipster.org/

Genes (18):
- ARHGEF4 (Rho guanine nucleotide exchange factor 4)
- ARRB2 (arrestin beta 2)
- ATM (ATM serine/threonine kinase)
- CD8A (CD8 subunit alpha)
- CDK2 (cyclin dependent kinase 2)
- CSNK2A1 (casein kinase 2 alpha 1)
- CTNNB1 (catenin beta 1)
- GRB2 (growth factor receptor bound protein 2)
- GSK3B (glycogen synthase kinase 3 beta)
- SFN (stratifin)
- SRC (SRC proto-oncogene, non-receptor tyrosine kinase)
- TRIB3 (tribbles pseudokinase 3)
- YWHAB (tyrosine 3-monooxygenase/tryptophan 5-monooxygenase activation protein beta)
- YWHAE (tyrosine 3-monooxygenase/tryptophan 5-monooxygenase activation protein epsilon)
- YWHAG (tyrosine 3-monooxygenase/tryptophan 5-monooxygenase activation protein gamma)
- YWHAH (tyrosine 3-monooxygenase/tryptophan 5-monooxygenase activation protein eta)
- YWHAQ (tyrosine 3-monooxygenase/tryptophan 5-monooxygenase activation protein theta)
- YWHAZ (tyrosine 3-monooxygenase/tryptophan 5-monooxygenase activation protein zeta)

Gene list: Molluscum contagiosum virus subtype 1 MC127R (gene: MC127R)
